Gene list: Pontine reticular nucleus
Species: Mus musculus
Database: Enrichr library Allen Brain Atlas
Set type: genes expressed above or below the brain average in a brain structure
Resource: http://www.brain-map.org/

Up-regulated or higher (301):
Abra, Abraxas2, Acadm, Acrv1, ACSM2A, Adamdec1, Akap8, Aldh1a1, Ambn, Ampd2, Amtn, Ankrd35, Anln, Anxa4, Ap1g2, Ap3s2, Apln, Aqp2, Armcx6, Asb1, Atp5pf, Atpsckmt, Awat2, B3galt5, Bbs5,
Bcl2l13, Blmh, Bpifb1, Brca2, C12ORF65, C14ORF119, C1ORF233, C9orf72, Ca1, Ca13, Capn1, Casp14, Cast, Ccdc8, Cd83, Cdc50b, Cdc6, Cdh23, Cdr2, Cdv3, Chaf1a, Chaf1b, Cish, Clec11a, Clrn3,
Coq7, Crebl2, Crebzf, Crygs, Csgalnact2, Cstb, Dach2, Dbx1, Dcp1b, Ddt, Ddx47, Dguok, Dip2c, Disp1, Dnajc1, Dnpep, Dtd1, E2f2, Eef1d, Ehf, Eif2b3, Eif5a2, Elf4, Emilin3, Eml2,
En1, Entpd3, Eps8l1, Ermp1, Esyt1, Exd1, Exosc4, Fa2h, Fam78b, Fanca, Fcf1, Fgfr4, Fkbp11, Fndc8, Fnta, Fstl1, Fyttd1, Gabrp, Gatm, Gfra4, Ggct, Gjb1, Gjb3, Gjd3, Glra1,
Glra4, Glrx5, Gls, Gmps, Gpha2, Gpr37, Gpr75, Grb7, Grhpr, Gsdmd, Gsdme, Gstm1, Gtf2a1l, Gucy2c, Hhatl, Higd1c, Hlx, Hoxb8, Hrh1, Iars2, Ifng, Il22ra1, Insl6, Itpkc, Kank4,
Kcnk18, Kcnq4, Kctd9, Kdm2b, Klf1, Krt16, Lhx5, Lpcat1, Lrrc27, Lrrc49, Lrrc69, Lsm5, Mfsd6l, Minar1, Mkrn2, Mmel1, Mnat1, Mob2, Mospd3, Mppe1, Mrap2, Mrgprf, Mrpl18, Mrpl22, Pip,
Mto1, Mtrr, Myo3b, Nacc2, Napsa, Ndufab1, Ndufb5, Nhlh1, Nkrf, Nod2, Nodal, Nox3, Npas1, Nr2f6, Nrbp1, Nsmaf, Nsun4, Nyx, Oasl2, Ocm, Odf4, Optn, OR2T8, Or4b1, Or4q3,
Or56a3, Orai1, P2rx5, P2rx6, Pafah1b3, Paqr5, Paqr8, Pcdhac1, Pdcd2, Pdgfrl, Pdlim2, Pex14, Pfkfb2, Pgghg, Pglyrp2, Pgm3, Phospho2, Pilrb1, Pkmyt1, Plb1, Plcxd3, Pld1, Pms1, Ppil3, Ppl,
Prdx2, Prss42, Psmd5, Ptger2, Ptger4, Ptpru, Qprt, Rab30, Rassf6, Raver1, Rchy1, Reg3a, Retsat, Rfk, Rida, Rassf4, Rnf128, Rnf13, Rnf222, Rraga, Rtn2, S100a9, S100b, S1pr3, Samd11,
Sdr39u1, Sec24a, Senp5, Spp1, Sgpp2, Slbp, Slc10a4, Slc16a12, Slc18a2, Slc29a2, Slc36a4, Slc38a4, Slc39a14, Slc40a1, Slc45a3, Slc4a9, Slc6a3, Slc6a4, Slc9d1, Spsb2, Stat2, Steap4, Stk31, Sun3, Surf2,
Sv2c, Sycp3, Syt15, TAS2R60, Tbx15, Tbx21, Tent5d, Tff3, Tgfb1i1, Tm7sf2, Tmem190, Tmem192, Tmem62, Tmigd1, Tmprss11a, Tmprss12, Tonsl, Tph2, Trim36, Trim59, Trim7, Trim8, Tsc22d3, Tsfm, Tshr,
Ttbk1, Ttbk2, Ttc23l, Ttc9c, Ttf2, Tubb4a, Tubgcp3, Tyrp1, Ublcp1, Ufc1, Upf2, Usp39, Usp42, Usp50, Vipr2, Vsx2, Yars1, Yes1, Yif1b, Ypel5, Zcchc17, Zcwpw1, Zdhhc12, Zdhhc19, ZNF384,
Zscan30

Down-regulated or lower (300):
Abcb7, Abcc4, Adam12, Adamts20, Alas2, Alpk1, Amotl2, Ang, Apold1, Arid5a, Arl4a, Arx, Bnc1, Atf5, Atp13a5, Atp7a, Axin2, B4galt4, Bag4, Bahcc1, Baz1a, Bdh2, Bmp2, Bsx, C10ORF54,
C16ORF46, C19ORF67, C1ORF189, C1qa, C1qc, C2ORF49, C3ar1, C4ORF47, C8ORF76, C9ORF142, Cabp5, Cacna1g, Cacna1s, Calb1, Calhm5, Camk2a, Casp6, Cbfb, Ccdc57, Ccl24, Ccng1, Cd300c, Cd300lb, Cd84, Cdk5r1,
Cebpa, Celf2, Celf3, Cep57, Cep57l1, Cfap65, Cldn19, Clk4, Cnot3, Cnot8, Cpne2, Cpsf7, Cryzl1, Csf3r, Cst5, Cstf3, Ctdsp1, Ctnnb1, Cul4b, Cxadr, Cxcl14, Cxcr1, Cyb5d2, CYP21A2, Dapk1,
Dbx2, Disp3, Dlk2, Dmrtb1, Dnai3, Doc2b, Dpep1, Drc11, Dsc3, Dscaml1, Dsg1a, Dusp6, E2f3, E2f5, Ednrb, Efna1, Efna2, Egfr, Elf1, Epor, Epsti1, Erbin, Erlin2, Esyt3, Ets2,
Eya1, Fam107a, Fbxo6, FCGR1A, Fcgr2b, Figla, Fkbp5, Fmn1, Foxg1, Foxo1, Fras1, Frmd6, Fstl4, Fxyd3, Fzd3, Gabrg3, Gal3st2, Gins2, Glce, Gldc, Gmeb2, Gnai2, Gnb4, Gnpnat1, Gpr146,
Gpr15, Gpr33, Gpr35, Grk3, Grm7, Hes5, Hnrnph3, Id2, Ifitm3, Il17re, Il18r1, Il21r, Irf5, Islr, Islr2, Itgae, Itgal, Itm2c, Iyd, Kcna4, Kcnf1, Kcnip2, Kctd12, Kctd16, Kirrel3,
Klf4, Klf5, Klk12, Kmo, Lamb1, Lhx9, Lonrf3, Lpcat3, Lrtm1, Mad2l2, Map3k5, Marveld1, Mef2c, Mertk, Met, Mier2, Mis18bp1, Mmd, Mov10, Mrc2, Mro, Mtnr1b, Mybph, Mylip, Ncf2,
Nckap1l, Ndp, Ndst1, Nedd4l, Nek11, Nos3, Npas2, Npy, Npy1r, Nr3c1, Nr4a3, Ntsr2, Nwd1, Odad2, Odam, Or10p1, Or51b6, Osgep, P3h3, Pcdh8, Pcdhga10, Pcdhga12, Pcdhga4, Pcdhga5, Pcdhga7,
Pcdhga8, Pcdhga9, Pcdhgb2, Pcdhgb6, Pcdhgb7, Pck2, Pde7b, Pdgfc, Pdlim5, Pdx1, Pknox2, Plcb2, Plk5, Plxnb2, Pole, Polq, Ppwd1, Prelid2, Prex2, Prkaa2, Prr15l, Prrg3, Psmd8, Ptbp1, Ptpn2,
Pth, Pum2, Rab3d, Rapgefl1, Rasal3, Rbm14, Rdh5, Reln, Rfc5, Ripor2, Rnf215, Rnft1, Rorb, Rtn4rl1, Rtn4rl2, S100a13, Saxo2, Sec24d, Serp2, Spic, Serpinb9, Sfxn1, Sh2d6, Shc1, Six3,
Ska1, Slamf9, Slc16a11, Slc1a3, Slc22a6, Slc25a18, Slc37a1, Slc44a5, Slc66a1, Slco2b1, Spata25, Sphk2, Spib, Sprn, Sra1, Stag3, Sycp2, Syt10, Syt16, Syt8, Tas2r131, Tceal7, Tfap2b, Tgfb2, Tinag,
Tm9sf1, Tmem47, Tmem91, Tnik, Tnrc18, Top2b, Traip, Trps1, Tspan15, Ttpal, Ttr, UGT2B7, Unc5c, Unk, Usp46, Vamp7, Vax1, Vcam1, Zbtb22, Zbtb37, Zfp512b, ZNF446, ZNF613, ZNF616, ZNF7
